BCL2L13 (Homo sapiens): relations recorded in MSigDB transcription factor motif sets

BCL2L13 has its expression controlled by ATF2; CEBPA; E4F1; ESR1; ESRRA; FOXF2; SP1; YY1.